# ACVR2A (activin A receptor type 2A)

Organism: Homo sapiens
Source: KEA3, ARCHS4.coexp library
Content: genes co-expressed with the kinase across public RNA-seq samples

Co-expressed genes (300):
RANBP17, TOX3, PGM2L1, TENM4, SSBP2, PDZD7, PAK5, RNFT2, TUBB3, BRD3, DCX, ASXL3, SLITRK1, TMEM68, SANBR, PKIA, ZNF660, HFM1, KLHL28, RTN1, NKAIN1, PHIP, SLC30A7, UBE2V2, ELAVL2,
BCL11A, ZNF195, SNCAIP, ST6GAL2, VSIG10, PPP1CB, ELOVL6, WTAP, MRPL42, SENP5, CCDC90B, SKIL, ZFHX4, NHSL1, ZNF532, HMGCS1, DPYSL2, TUBA1A, LRCH2, RNF152, MAGI1, LIX1, RAD52, CSRP2, ZNF300,
RBBP4, N4BP2, ZNF124, LSM12, TRIM2, LIN7C, TAGLN3, KBTBD6, MAGED4B, FZD3, GALR1, CLASP2, MIR1915HG, AGO1, WNK3, RBFOX2, ZNF286B, PFN2, GPR137C, TP53BP1, SENP7, NTNG1, ANKRD36, SNX27, BTF3L4,
ATRX, TRIM59, SUZ12P1, ZNF286A, SOX4, UBA6, TRIM13, NREP, NOG, BAG4, SLC60A2P1, CRMP1, UBE2E3, TBL1XR1, AASDHPPT, NEXMIF, FDFT1, WIPF3, TNRC6B, FSD1L, SMAD2, SHISA2, CNTNAP2, DCLRE1C, CD200,
PTBP2, NUDT3, CXXC4, NOVA1, RAD54L2, KIDINS220, PGBD1, PAK3, TRAPPC2, ZNF333, KHDRBS2, SKA2, CDH2, PCDHB2, STMN2, PLAG1, KIF21A, DCUN1D4, DNMT3A, THAP5, FXYD6, AEBP2, PDS5B, ZNF814, CACUL1,
ZNF462, UBE2Q2P2, TIA1, WNT3, STMN1, ATAT1, GNG2, TMTC3, MYEF2, BEX4, TULP4, LCLAT1, ADGRB3, SRGAP2B, TBC1D24, COX6CP8, SRGAP2C, NBEA, STOX2, ZNF284, ADD2, ZNF714, GNG3, TRA2A, ZDHHC15,
NCAM1, CSRNP3, TMSB15A, ARK2C, CSNK1A1, ZNF43, MTPAP, ZNF33B, CNOT9, ABI2, TMEM41B, JAKMIP2, TUBB2B, STRN3, NFIB, CBR4, CALM2, CCND2, MORF4L2, ANKS1B, SRGAP3, ZNF891, THSD7A, HSF2, JPT1,
NOVA2, MMS22L, GAN, ZNF883, LCOR, SUGT1, CADM1, MAP1B, WSB1, ZNF677, ZNF518B, ADNP, TSPYL1, BEX1, MAP3K13, ANP32E, GPRASP3, RO60, SRSF3, TMEM35A, HSPD1P8, AASS, ZNF397, INA, DRP2,
TTC39C, EFNA5, ATL1, SALL4, IFT81, TCF4, SLX4IP, ZNF563, MARCHF6, CBX5, SRSF6, CHD9, ZNF557, SAR1A, REEP1, PAFAH1B2, USP22, NFIA, SPATA17, TUB, MSANTD3-TMEFF1, KLHL7, ARRDC3, MPPED2, ZBTB20,
MARCKS, PBX3, LRRC49, SLC35F1, TUBB2A, KIFAP3, GDAP1, CRB1, EIF4E, ETNK1, SBNO1, MCF2, PGAP1, RUFY3, FOXP2, ST8SIA2, TMEM169, MLLT11, SYT14, CXADR, MORN4, ZNF260, SRP9, DPYSL5, BLCAP,
FAM234B, KIAA0408, ZNF738, GSTA4, ANKRD46, BAZ2B, SOX11, ZNF426, MAP2, MAPK1IP1L, HNRNPH1, CHD7, MAPK10, IDH1, TLK1, PPP1R9A, BROX, ST8SIA1, ENAH, RUFY2, HDAC2, FAM117B, SRGAP1, EFR3B, ACVR2B,
ZNF626, FAM171B, SKIDA1, HSBP1, PTEN, LYSMD1, ARID2, NOL4L, CEP41, DAAM1, SCN3A, MORF4L1, DACH1, FNBP1L, FAM76A, GPLD1, ZC2HC1A, ELAVL4, TTC3, SKP1, RUNX1T1, FAM110B, XPR1, TMEM33, TMSB15B
